microRNA: mmu-miR-193b-5p
Species: Mus musculus
Database: DIANA-TarBase v9

Targets supported by HITS-CLIP (6):
- Mideas (mitotic deacetylase associated SANT domain protein)
- Pcgf3 (polycomb group ring finger 3)
- Rac1 (Rac family small GTPase 1)
- Raf1 (Raf1 proto-oncogene, serine/threonine kinase)
- Smg5 (SMG5 nonsense mediated mRNA decay factor)
- Tln1 (talin 1)
